Organism: Xenopus laevis
Source: Gene Ontology annotations
Aspect: cellular component
Further genes annotated only to more specific terms: 880
Evidence codes: IEA electronic annotation

Genes annotated directly: located in, IEA (33):
wapl.S, paxip1.S, ncapd3.L, nacc1.L, satb1.S, rev1.L, pus1.S, tnpo1.L, nacc1.S, nacc2.L, satb2.S, mlh1.S, rev3l.L, pold3.L, sf3b1.S, lig3.L, cxxc1.S, rev1.S, wapl.L, pole2.L, polr3a.L, rpa3.S, tnpo1.S, satb1.L, trim24.L,
smc3.S, znf574.S, paxip1.L, smc3.L, sf3b1.L, nacc2.S, rpa3.L, rev3l.S

GO term: nuclear lumen
The volume enclosed by the nuclear inner membrane.
Identifier: GO:0031981
Parent terms: is a intracellular organelle lumen; part of nucleus
Child terms with annotated genes: nuclear exosome (RNase complex) (2); nuclear chromosome (63); nucleoplasm (580); nucleolus (337); nuclear matrix (30); nuclear periphery (9)
